Organism: Caenorhabditis elegans
Source: Gene Ontology annotations
Aspect: cellular component
Evidence codes: IBA biological aspect of ancestor

Genes annotated directly (3):
- brf-1 (B-related factor 1): part of, IBA
- ttb-1: part of, IBA
- xpb-1: part of, IBA

GO term: transcription preinitiation complex
A protein-DNA complex composed of proteins binding promoter DNA to form the transcriptional preinitiation complex (PIC), the formation of which is a prerequisite for transcription.
Identifier: GO:0097550
Synonyms: DNA-templated transcriptional preinitiation complex; transcriptional pre-initiation complex; transcriptional preinitiation complex
Parent terms: is a protein-DNA complex
